# Leber hereditary optic neuropathy, autosomal recessive

Organism: Homo sapiens
Source: GenCC gene-disease validity submissions

Genes (1):
- DNAJC30 (DnaJ heat shock protein family (Hsp40) member C30): limited (autosomal recessive, Ambry Genetics); strong (autosomal recessive, Labcorp Genetics (formerly Invitae)) PMID:33465056

Identifier: MONDO:0030309
